Disease: glycerol kinase deficiency
Species: Saccharomyces cerevisiae S288C
Database: Alliance of Genome Resources disease annotations
Description: An inherited metabolic disorder characterized_by wide range of phenotypic variability; patients can have severe metabolic and CNS abnormalities, while others possess hyperglycerolemia and glyceroluria with no other apparent phenotype and that has material basis in mutation in the GK gene on chromosome Xp21.
Identifier: DOID:0060363
Synonyms: DEFICIENCY OF GLYCEROL KINASE; GK1 deficiency; GKD; GK deficiency; hyperglycerolemia
Parent terms: is a carbohydrate metabolic disorder
Evidence codes: IEA electronic annotation

Associated genes (1):
- GUT1 (glycerol kinase): implicated via orthology, IEA based on GK (Hsa), Gk (Mmu), Gk1 (Dme), Gk2 (Dme), R11F4.1 (Cel)
